MP_COCHLEAR_DEGENERATION
Mus musculus, MSigDB 2026.2.Mm, Mammalian Phenotype Ontology

a retrogressive impairment of function or destruction of the spiral-shaped bony canal in the inner ear containing the hair cells that transduce sound

Exact source: MP:0000032

Members (62):
- Pou4f3 (POU domain, class 4, transcription factor 3)
- Tomt (transmembrane O-methyltransferase)
- Gata3 (GATA binding protein 3)
- Slc26a5 (solute carrier family 26, member 5)
- Myo7a (myosin VIIA)
- Gjb6 (gap junction protein, beta 6)
- Adgrv1 (adhesion G protein-coupled receptor V1)
- Wfs1 (wolframin ER transmembrane glycoprotein)
- Ptprq (protein tyrosine phosphatase receptor type Q)
- Ush1c (USH1 protein network component harmonin)
- Clrn1 (clarin 1)
- Fbxo2 (F-box protein 2)
- Phex (phosphate regulating endopeptidase homolog, X-linked)
- Apoe (apolipoprotein E)
- Lhfpl5 (lipoma HMGIC fusion partner-like 5)
- Idua (iduronidase, alpha-L)
- S1pr2 (sphingosine-1-phosphate receptor 2)
- Sod1 (superoxide dismutase 1, soluble)
- Ildr1 (immunoglobulin-like domain containing receptor 1)
- Ngfr (nerve growth factor receptor (TNFR superfamily, member 16))
- Fzd4 (frizzled class receptor 4)
- Naglu (alpha-N-acetylglucosaminidase (Sanfilippo disease IIIB))
- Polg (polymerase (DNA directed), gamma)
- Pcdh15 (protocadherin 15)
- Clic5 (chloride intracellular channel 5)
- Kcnq1 (potassium voltage-gated channel, subfamily Q, member 1)
- Gfi1 (growth factor independent 1 transcription repressor)
- Synj2 (synaptojanin 2)
- Grxcr1 (glutaredoxin, cysteine rich 1)
- Myo6 (myosin VI)
- Casp3 (caspase 3)
- Slc12a7 (solute carrier family 12, member 7)
- Hgf (hepatocyte growth factor)
- Kcnj10 (potassium inwardly-rectifying channel, subfamily J, member 10)
- Kit (Kit proto-oncogene receptor tyrosine kinase)
- Slc26a4 (solute carrier family 26, member 4)
- Slc4a7 (solute carrier family 4, sodium bicarbonate cotransporter, member 7)
- Cdh23 (cadherin related 23 (otocadherin))
- Tbx1 (T-box 1)
- Myo15a (myosin XVA)
- Usp53 (ubiquitin specific peptidase 53)
- Ap1g1 (adaptor protein complex AP-1, gamma 1 subunit)
- Tmc1 (transmembrane channel-like gene family 1)
- Thrb (thyroid hormone receptor beta)
- Kcne1 (potassium voltage-gated channel, Isk-related subfamily, member 1)
- Ap3d1 (adaptor-related protein complex 3, delta 1 subunit)
- Tub (TUB bipartite transcription factor)
- Lama2 (laminin, alpha 2)
- Espn (espin)
- Scarb2 (scavenger receptor class B, member 2)
- Atp8b1 (ATPase, class I, type 8B, member 1)
- Ndp (Norrie disease (pseudoglioma) (human))
- Tmtc4 (transmembrane and tetratricopeptide repeat containing 4)
- Slc12a6 (solute carrier family 12, member 6)
- Ednrb (endothelin receptor type B)
- Elmod1 (ELMO/CED-12 domain containing 1)
- Atp2b2 (ATPase, Ca++ transporting, plasma membrane 2)
- Col11a1 (collagen, type XI, alpha 1)
- Tmprss3 (transmembrane protease, serine 3)
- Mpv17 (MpV17 mitochondrial inner membrane protein)
- Map3k1 (mitogen-activated protein kinase kinase kinase 1)
- Rdx (radixin)
